microRNA set: GUUAUAG
Species: Gallus gallus
Database: miEAA, miRBase Seed family mature

microRNAs (2):
- gga-miR-2985-2-3p
- gga-miR-2985-3p
